Organism: Homo sapiens
Source: CellMarker 2.0
Tissue: Blood vessel
Condition: normal

Marker genes (1):
- CDH5 (cadherin 5): experiment (PMID 32938662)

Cell type: Pan-endothelial cell, Blood vessel
Papers: 3D curvature-instructed endothelial flow response and tissue vascularization. Science advances 2020 (PMID 32938662)
